Organism: Mus musculus
Source: miEAA, miRWalk Diseases mature

microRNAs (3):
- mmu-miR-29a-3p
- mmu-miR-29b-3p
- mmu-miR-29c-3p

microRNA set: Insulin Resistance
